neurohypophysis
Danio rerio, FishEnrichr library Anatomy GeneRIF

Set type: genes linked to the term through PubMed papers that mention both

Genes (11):
- smtlb (somatolactin beta)
- sim1a (SIM bHLH transcription factor 1a)
- greb1 (growth regulating estrogen receptor binding 1)
- cnga2a (cyclic nucleotide gated channel subunit alpha 2a)
- otpb (orthopedia homeobox b)
- fgf3 (fibroblast growth factor 3)
- cyp21a2 (cytochrome P450 family 21 subfamily A member 2)
- avp (arginine vasopressin)
- gper1 (G protein-coupled estrogen receptor 1)
- nos2b (nitric oxide synthase 2b, inducible)
- fgf10a (fibroblast growth factor 10a)
